GO term: formation of primary germ layer
Species: Xenopus tropicalis
Database: Gene Ontology annotations
Description: The formation of the ectoderm, mesoderm and endoderm during gastrulation.
Identifier: GO:0001704
Parent terms: is a anatomical structure formation involved in morphogenesis; part of gastrulation
Child terms with annotated genes: endoderm formation (10); mesoderm formation (20); cell fate commitment involved in formation of primary germ layer (3)
Aspect: biological process
Evidence codes: ISS sequence or structural similarity

Genes annotated directly (1):
- sox3 (SRY-box 3): acts upstream of or within, ISS

Further genes annotated to more specific terms (28):
dusp1, mespb, insm1, foxa2, sox7, tcf3, fzd7, dusp4, foxa4, tbx6, tbxt, ventx1.2, sox17a, mespa, col12a1, nlk.2, dusp5, foxa1, cxcl12, cxcr4, msgn1, nodal1, ctr9, eomes, tbxt.2,
mesp2, sia1, gdf3
